NEDD1
Homo sapiens, Enrichr library BioPlex 2017

Set type: proteins that physically interact with the named protein or belong to its complex
Resource: http://bioplex.hms.harvard.edu/

Genes (12):
- C10orf88 (chromosome 10 open reading frame 88)
- CAMK2D (calcium/calmodulin dependent protein kinase II delta)
- CCT7 (chaperonin containing TCP1 subunit 7)
- FBXO28 (F-box protein 28)
- HSPBP1 (HSPA (Hsp70) binding protein 1)
- IFT57 (intraflagellar transport 57)
- PARP16 (poly(ADP-ribose) polymerase family member 16)
- PFDN4 (prefoldin subunit 4)
- PSMC3 (proteasome 26S subunit, ATPase 3)
- TRAK2 (trafficking kinesin protein 2)
- TUBGCP5 (tubulin gamma complex component 5)
- ZNRD2 (zinc ribbon domain containing 2)
